Organism: Homo sapiens
Source: RegNetwork

Targets (1):
WIZ

Regulator: EHMT1 (euchromatic histone lysine methyltransferase 1)
